Organism: Homo sapiens
Source: miEAA, GO Annotations indirect mature

microRNAs (218):
hsa-let-7e-5p, hsa-miR-1-5p, hsa-miR-101-3p, hsa-miR-106b-5p, hsa-miR-10a-5p, hsa-miR-10b-5p, hsa-miR-1185-5p, hsa-miR-122-5p, hsa-miR-1227-5p, hsa-miR-1236-3p, hsa-miR-1238-3p, hsa-miR-124-3p, hsa-miR-1245b-3p, hsa-miR-1267, hsa-miR-1269a, hsa-miR-1269b, hsa-miR-1276, hsa-miR-1277-5p, hsa-miR-1278, hsa-miR-128-1-5p, hsa-miR-128-2-5p, hsa-miR-1286, hsa-miR-1288-3p, hsa-miR-130b-3p, hsa-miR-141-5p,
hsa-miR-143-5p, hsa-miR-148b-3p, hsa-miR-1539, hsa-miR-155-5p, hsa-miR-16-5p, hsa-miR-17-5p, hsa-miR-181a-2-3p, hsa-miR-181a-5p, hsa-miR-18a-3p, hsa-miR-18a-5p, hsa-miR-190a-3p, hsa-miR-192-5p, hsa-miR-193b-3p, hsa-miR-195-5p, hsa-miR-196a-5p, hsa-miR-196b-5p, hsa-miR-1976, hsa-miR-205-5p, hsa-miR-2053, hsa-miR-20a-5p, hsa-miR-20b-5p, hsa-miR-21-5p, hsa-miR-2114-3p, hsa-miR-2116-3p, hsa-miR-215-5p,
hsa-miR-219a-2-3p, hsa-miR-2278, hsa-miR-24-3p, hsa-miR-25-3p, hsa-miR-26b-5p, hsa-miR-27a-3p, hsa-miR-27b-3p, hsa-miR-2861, hsa-miR-298, hsa-miR-3135b, hsa-miR-3145-5p, hsa-miR-3158-5p, hsa-miR-3171, hsa-miR-3191-5p, hsa-miR-3199, hsa-miR-32-5p, hsa-miR-3200-5p, hsa-miR-320a-3p, hsa-miR-324-3p, hsa-miR-329-3p, hsa-miR-335-5p, hsa-miR-340-5p, hsa-miR-34a-5p, hsa-miR-3605-5p, hsa-miR-3613-5p,
hsa-miR-362-3p, hsa-miR-363-3p, hsa-miR-3652, hsa-miR-3654, hsa-miR-365a-5p, hsa-miR-365b-5p, hsa-miR-3664-5p, hsa-miR-367-3p, hsa-miR-367-5p, hsa-miR-3679-5p, hsa-miR-3686, hsa-miR-3692-3p, hsa-miR-378a-3p, hsa-miR-378b, hsa-miR-378c, hsa-miR-378d, hsa-miR-378e, hsa-miR-378f, hsa-miR-378h, hsa-miR-378i, hsa-miR-383-5p, hsa-miR-3941, hsa-miR-3945, hsa-miR-410-3p, hsa-miR-421,
hsa-miR-422a, hsa-miR-4253, hsa-miR-4257, hsa-miR-4263, hsa-miR-4279, hsa-miR-4284, hsa-miR-4311, hsa-miR-4330, hsa-miR-4418, hsa-miR-4421, hsa-miR-4423-5p, hsa-miR-4424, hsa-miR-4430, hsa-miR-4436b-5p, hsa-miR-4438, hsa-miR-4466, hsa-miR-449b-3p, hsa-miR-4509, hsa-miR-4515, hsa-miR-4528, hsa-miR-4640-5p, hsa-miR-4645-3p, hsa-miR-4672, hsa-miR-4682, hsa-miR-4690-3p,
hsa-miR-4691-5p, hsa-miR-4722-3p, hsa-miR-4722-5p, hsa-miR-4726-5p, hsa-miR-4740-3p, hsa-miR-4740-5p, hsa-miR-4742-3p, hsa-miR-4744, hsa-miR-4768-5p, hsa-miR-4778-5p, hsa-miR-4786-5p, hsa-miR-4799-5p, hsa-miR-484, hsa-miR-493-5p, hsa-miR-497-3p, hsa-miR-5003-3p, hsa-miR-501-5p, hsa-miR-5011-5p, hsa-miR-504-3p, hsa-miR-508-5p, hsa-miR-509-3-5p, hsa-miR-509-5p, hsa-miR-519d-3p, hsa-miR-520a-5p, hsa-miR-525-5p,
hsa-miR-548a-3p, hsa-miR-548ar-3p, hsa-miR-548az-3p, hsa-miR-548e-3p, hsa-miR-548f-3p, hsa-miR-5582-3p, hsa-miR-5589-3p, hsa-miR-5685, hsa-miR-5698, hsa-miR-5699-3p, hsa-miR-576-5p, hsa-miR-583, hsa-miR-593-3p, hsa-miR-601, hsa-miR-603, hsa-miR-6083, hsa-miR-615-3p, hsa-miR-6165, hsa-miR-6499-3p, hsa-miR-6501-3p, hsa-miR-6501-5p, hsa-miR-6509-3p, hsa-miR-6515-3p, hsa-miR-660-3p, hsa-miR-670-3p,
hsa-miR-6727-3p, hsa-miR-6728-3p, hsa-miR-6744-5p, hsa-miR-6747-3p, hsa-miR-6748-3p, hsa-miR-6749-3p, hsa-miR-675-5p, hsa-miR-6757-3p, hsa-miR-6762-5p, hsa-miR-6778-3p, hsa-miR-6791-3p, hsa-miR-6792-3p, hsa-miR-6801-3p, hsa-miR-6809-3p, hsa-miR-6810-3p, hsa-miR-6817-3p, hsa-miR-6818-3p, hsa-miR-6823-3p, hsa-miR-6829-3p, hsa-miR-6833-3p, hsa-miR-6845-5p, hsa-miR-6847-5p, hsa-miR-6862-5p, hsa-miR-6873-3p, hsa-miR-6881-3p,
hsa-miR-6895-3p, hsa-miR-7-5p, hsa-miR-7110-3p, hsa-miR-7151-3p, hsa-miR-744-3p, hsa-miR-744-5p, hsa-miR-8052, hsa-miR-8057, hsa-miR-8076, hsa-miR-8485, hsa-miR-873-5p, hsa-miR-877-3p, hsa-miR-92a-3p, hsa-miR-92b-3p, hsa-miR-93-5p, hsa-miR-944, hsa-miR-99a-3p, hsa-miR-99b-3p

microRNA set: endoplasmic reticulum-plasma membrane contact site (GO:0140268)
